Organism: Homo sapiens
Source: Gene Ontology annotations
Aspect: cellular component
Evidence codes: IDA direct assay; IEA electronic annotation; ISS sequence or structural similarity

Genes annotated directly (6):
- PDZD7 (PDZ domain containing 7): located in, IEA | part of, ISS
- ADGRV1 (adhesion G protein-coupled receptor V1): part of, ISS
- MYO7B (myosin VIIB): is active in, IDA PMID:31644917
- USH2A (usherin): is active in, IDA PMID:31644917; IDA PMID:36964137 | located in, IEA | part of, ISS
- WHRN (whirlin): located in, ISS; IEA | part of, ISS
- ANKS4B (ankyrin repeat and sterile alpha motif domain containing 4B): is active in, IDA PMID:31644917

Further genes annotated to more specific terms (2):
USH1C, VEZT

GO term: stereocilia ankle link
A stereocilia coupling link that is composed of a fine filament present in developing stereocilia that couples the bases of individual stereocilia to one another. They are not present in mature stereocilia.
Identifier: GO:0002141
Parent terms: is a stereocilia coupling link
Child terms with annotated genes: stereocilia ankle link complex (6)
